# MP:0000826 abnormal third ventricle morphology

Organism: Mus musculus
Source: Enrichr library MGI Mammalian Phenotype 2017
Set type: genes associated with a phenotype

Genes (12):
- Uchl5 (ubiquitin carboxyl-terminal esterase L5)
- Napa (N-ethylmaleimide sensitive fusion protein attachment protein alpha)
- Sox3 (SRY (sex determining region Y)-box 3)
- Arhgap35 (Rho GTPase activating protein 35)
- Otx1 (orthodenticle homeobox 1)
- Psen1 (presenilin 1)
- Smarcc1 (SWI/SNF related BAF chromatin remodeling complex subunit C1)
- Otx2 (orthodenticle homeobox 2)
- Otp (orthopedia homeobox)
- Casp9 (caspase 9)
- Foxc1 (forkhead box C1)
- Apaf1 (apoptotic peptidase activating factor 1)
